# Cholecystitis

Organism: Homo sapiens
Source: DisGeNET, all sources
Class: Disease or Syndrome

Score 0.3 or more (1):
- ABCB4 (ATP binding cassette subfamily B member 4)

Score 0.1 to 0.3 (15):
- ACVRL1 (activin A receptor like type 1)
- ALDOA (aldolase, fructose-bisphosphate A)
- ARSA (arylsulfatase A)
- BPGM (bisphosphoglycerate mutase)
- ENG (endoglin)
- F5 (coagulation factor V)
- GDF2 (growth differentiation factor 2)
- GPI (glucose-6-phosphate isomerase)
- HK1 (hexokinase 1)
- JAK2 (Janus kinase 2)
- SMAD4 (SMAD family member 4)
- PKLR (pyruvate kinase L/R)
- PSAP (prosaposin)
- TPI1 (triosephosphate isomerase 1)
- PNPLA2 (patatin like domain 2, triacylglycerol lipase)

Score below 0.1, mostly text-mined (39):
- GCG (glucagon)
- TP53 (tumor protein p53)
- AGA (aspartylglucosaminidase)
- RUNX3 (RUNX family transcription factor 3)
- CMM (cutaneous malignant melanoma/dysplastic nevus)
- CTLA4 (cytotoxic T-lymphocyte associated protein 4)
- ESR1 (estrogen receptor 1)
- OPN1MW (opsin 1, medium wave sensitive)
- GGT1 (gamma-glutamyltransferase 1)
- GLP1R (glucagon like peptide 1 receptor)
- GPT (glutamic--pyruvic transaminase)
- MYBL2 (MYB proto-oncogene like 2)
- ABCB1 (ATP binding cassette subfamily B member 1)
- S100A8 (S100 calcium binding protein A8)
- ADAM17 (ADAM metallopeptidase domain 17)
- TRAF3 (TNF receptor associated factor 3)
- VEGFA (vascular endothelial growth factor A)
- PSCA (prostate stem cell antigen)
- CLDN2 (claudin 2)
- GLP2R (glucagon like peptide 2 receptor)
- NHERF1 (NHERF family PDZ scaffold protein 1)
- WIF1 (Wnt inhibitory factor 1)
- TBC1D9 (TBC1 domain family member 9)
- SSBP2 (single stranded DNA binding protein 2)
- RCBTB1 (RCC1 and BTB domain containing protein 1)
- CHDH (choline dehydrogenase)
- CXCL16 (C-X-C motif chemokine ligand 16)
- ABCG8 (ATP binding cassette subfamily G member 8)
- EHMT1 (euchromatic histone lysine methyltransferase 1)
- IL33 (interleukin 33)
- MUC16 (mucin 16, cell surface associated)
- BTBD8 (BTB domain containing 8)
- GOLGA6A (golgin A6 family member A)
- GGTLC5P (gamma-glutamyltransferase light chain 5 pseudogene)
- GGTLC3 (gamma-glutamyltransferase light chain family member 3)
- GGT2P (gamma-glutamyltransferase 2, pseudogene)
- OPN1MW2 (opsin 1, medium wave sensitive 2)
- GGTLC4P (gamma-glutamyltransferase light chain 4 pseudogene)
- OPN1MW3 (opsin 1, medium wave sensitive 3)

UMLS: C0008325
